Organism: Homo sapiens
Source: Gene Ontology annotations
Aspect: biological process
Evidence codes: IEA electronic annotation; ISS sequence or structural similarity

Genes annotated directly (3):
- ARC (activity regulated cytoskeleton associated protein): involved in, ISS
- EPHB2 (EPH receptor B2): involved in, IEA
- PEG10 (paternally expressed 10): involved in, ISS

GO term: vesicle-mediated intercellular transport
A cellular transport process in which transported substances are moved in extracellular vesicles between cells; transported substances are enclosed in the vesicle lumen or located in the extracellular vesicle membrane.
Identifier: GO:0110077
Parent terms: is a intercellular transport; is a vesicle-mediated transport
